Relations of Homo sapiens CITED4 in curated interaction databases, through Pathway Commons

CITED4 interacts with CREBBP (HPRD) [PMID 11744733]; EP300 (BioGRID/HPRD) [PMID 11744733]; TFAP2A (BioGRID/HPRD) [PMID 11744733]; TFAP2B (BioGRID/HPRD) [PMID 11744733]; TFAP2C (BioGRID/HPRD) [PMID 11744733]; TRIM25 (BioGRID) [PMID 29117863].